Organism: Homo sapiens
Source: ChIP-Atlas target genes
Method: ChIP-seq peaks within 1 kb of the transcription start site, averaged over public experiments; at most 1,000 genes are listed

Genes ranked by mean peak score (677):
POLR2J3, GBA1, ITGB3BP, EFCAB7, ZNF566, NDUFS3, KBTBD4, RSPH4A, ZNF829, ZNF568, ZNF790, CASC3, ZNF233, ERAP1, HOXB13, ARFGEF2, ZNF565, ZNF146, ZNF527, NUF2, SF3A3, SLC24A1, INTS14, SMG8, NDUFS7,
STAT6, MED23, COA6, SMN2, SMN1, ZNF260, M6PR, KLRG1, DSTYK, STX16, FRA10AC1, ECE1, NME1-NME2, NME1, RBBP5, SSBP1, MTF2, TEX19, SPDYE14, SPDYE10, LRP6, HUS1, ZNF383, PAFAH2, ZNF529,
PTPRU, BRD7, BRWD1, TNPO3, PAXBP1, NDUFA2, IK, TRIP4, ADRB2, TTI2, RPL37, SMG7, ZMPSTE24, SRGAP3, AMIGO2, CA11, PRKAR1A, COL6A1, ITFG2, ARHGEF5, TTC1, SMUG1, SAMD4B, ZSCAN22, ZNF461,
EIF1AD, BANF1, AJUBA, SELENOH, TSHZ2, SPACA6, CZIB, RPL26L1, NRSN2, ZFP30, MRPL39, CDK12, TARS3, ZBTB45, KLHL20, ATXN7L2, GTF2H2C_2, CPPED1, AP3S2, TMEM248, UBE3B, GTF2H2, DDX41, TMEM222, THOC3,
TVP23B, CCDC97, SMAP2, RPL27, HINT3, MIS18A, GTF2H4, COX16, ANP32E, TMEM259, LRFN3, GMNN, ZNF420, USP30, INTS2, H4C15, H4C14, DCXR, GTPBP3, TATDN3, SUPT7L, STX18, SLC4A1AP, NSL1, CDK5RAP1,
ZNF226, ZSWIM9, LIG1, CATSPERG, BCAR3, WDR74, RGS7, NOL8, MUC1, CYP4F11, CENPP, TAB1, SNAP47, JMJD4, ZNF850, RPN2, GPR137, ZNHIT6, PLA2G7, TDRKH, POLR3B, DNAJB12, HNRNPA0, ZNF585B, COQ8B,
TRIM23, TRAPPC13, SHLD3, PDE4A, APMAP, ADAR, ZNF570, ZNF569, GTF2H2C, BMS1, TMEM98, SLC35E2B, CCT2, ZNF571, ZNF540, MTO1, SPEF2, HARS2, HARS1, ZNF227, PRMT2, LYPD5, PHYH, GSTA4, GNAL,
INTS7, DTL, C17orf75, VEZT, FGD6, PHIP, ZNF71, WDR36, MPI, BCL9, WDR70, MGAT1, EPB41L1, UROS, SNRPB, KLHL32, BCCIP, ARHGAP28, PAIP2, ZNF546, GFRA1, COX14, ZNF573, SPSB1, NSA2,
GFM2, PLK5, CACNB3, BRMS1L, REX1BD, LRPAP1, EIF2D, USP17L5, USP17L30, USP17L29, USP17L28, USP17L27, USP17L26, USP17L25, USP17L24, SOX8, PKM, LMF1, MICU2, REXO4, XTBD1, TRDMT1, SLC2A12, FBXO21, BTN3A2,
BICC1, TAMM41, ITPR2, ZNF382, GARIN5A, EMC10, AP5S1, STRADA, HECTD4, DPF1, C1orf21, SPRING1, SEC23B, RNFT2, MDGA1, DMAP1, ZNF48, ZNF302, STXBP3, ZNF793, VTA1, SYNCRIP, PCID2, NMBR, MRPL40,
HIRA, HEXIM1, CUL4A, GAGE2C, GAGE2B, GAGE2A, CADM4, IFT56, SEMA6D, RPLP1, ZBTB18, GFI1, NTNG2, NCOA4, MRPS31, DCAF10, PSMD8, DRG2, COG2, TOMM22, PSMC4, DHDDS, USPL1, MIGA2, IRX3,
HMGB1, C10orf88, ZNF345, TEFM, HUNK, SLX9, EPHB1, EMX2, RNF207, RBM6, LSR, JCAD, HDAC1, GDAP1, WASHC2A, P3H3, MYO3A, RTEL1, RAD52, KGD4, DCAF8, ACHE, SAYSD1, MFAP3, MBD1,
FAM114A2, PLPPR2, NUP133, NFIX, ZBTB20, SMIM8, BLOC1S2, ODAD2, ZNF582, KDM5C, DHRS4, SLC25A53, RPL38, POLG, PLEKHM3, MTG1, KCTD15, HIF1AN, CCAR2, RALGAPB, EXO1, RPLP0, MYL6, ZNF875, TOR1A,
NOTCH2NLC, NFYC, IFNAR1, UBE2QL1, NECAB2, FBXW4, CNIH3, RYR2, RBM28, GOLPH3, DDX23, MAN2C1, WASHC4, TRIM36, SSTR2, HMGA2, ZNF391, TSFM, SMIM26, CBR1, ZC3H6, WDR62, THAP8, SLC1A3, PTPRZ1,
ZNF284, CEP192, ATG5, ASCC3, RPS4X, METTL1, EXD2, EEF1AKMT3, DPY19L4, CUL5, BNIP3, ZNF471, RABGAP1L, PYROXD1, PHLDB3, NUP155, MVK, MARCHF4, GRID1, ENDOV, THAP10, SDR39U1, RPP21, LRRC49, HAGH,
FAHD1, WSCD1, SPRED1, PPP1R7, PASK, NT5DC1, MLEC, NOTCH2NLB, LUC7L2, LPCAT4, FMC1-LUC7L2, FMC1, ZKSCAN2, ZCCHC24, SOD2, PEX39, ACAT2, TIGD1, NECAP2, MRPS35, LRFN2, KCNK1, EIF4E2, PNRC1, IGDCC4,
CFAP298-TCP10L, CFAP298, ALKBH3, ADGRL1, SRFBP1, FAM120B, ZNF358, WASF2, UBE2I, RASD2, PEX3, PCSK1N, GABBR1, CMTM3, AP2S1, ADAT2, MCOLN1, HEATR1, TFPT, PRPF31, PRCP, PPP5C, PNP, NR1H3, NBN,
MAP4, FNTB, FAM133B, FAM107B, DDIAS, ACP2, ZNF687, SMIM13, RBMXL1, KYAT3, ERFL, CHEK1, CDC6, SYT14, STAMBPL1, SLC35A4, FOXJ1, TSLIG3C, APBB3, PLEKHG2, PKNOX1, NFKB2, MRPL55, CEP162, CDIPT,
ZNF780A, ZNF181, ZFP69, SIRT5, HDDC2, CNTROB, TRIM15, TOMM5, NOL12, IDS, EIF3F, DUSP12, DNMT1, DGKZ, ADAMTS10, PPIP5K2, GIN1, CIC, C16orf95, ATR, AGL, TIMM17A, MARCKS, CHUK, ALG10B,
TNFRSF10D, IGDCC3, GPR137B, ZNF576, SLC25A46, ORC4, NAGA, MBD5, IRGQ, BRIP1, TMEM242, TDP2, SRRD, SARS2, MTBP, MRPS12, MRPL13, MOB3A, IZUMO4, HPS4, ACOT13, RUNX1, DDT, DCP1B, XPOT,
SAAL1, RRN3, RBM8A, NOL11, RBM34, RAB5A, MAP3K5, IDE, H2BC26, H2AC25, EFHB, DHX40, CENPN, CDIP1, C15orf61, ANKRD36C, TTC4, RPS26, NHSL3, ZNF780B, UTP3, GTF2B, GOSR1, ZNF567, RTTN,
CDC73, RAVER1, NCSTN, COPA, ZNF497, NSUN4, MDN1, ZC3HAV1, TTC21B, SLC29A3, LLGL2, MRPL38, MDM4, DEPTOR, ZNF425, ZNF398, RPS7, DHX8, CFAP43, C2CD2, ALDOA, PAF1, NSFL1C, MSC, HERC5,
C12orf43, ABRAXAS1, WDR6, TFAP2A, NFKBID, GM2A, GFM1, DARS2, CENPL, CFAP418, SLC25A16, NOTCH2, MRPL21, MRM3, LRRC59, IGHMBP2, GLOD4, FEM1B, B3GALNT2, ASH1L, PSD, PNPLA3, GTF3C3, FAM185A, BCL2L13,
AUNIP, WNT10B, IGSF21, ZYG11B, SLC6A6, FUS, ESPNL, DUSP10, COQ5, VDAC1, PLD3, ERBB3, C19orf47, ALDH9A1, ZNF510, YARS2, SYCP2L, GLIPR1L2, DRG1, AARS2, VPS25, RAB11A, EXOSC10, TRMU, SF3B5,
MTARC2, HAUS5, CYB5R4, GPATCH1, DISP3, AGK, SNRPE, SMARCC2, CCDC88A, BCAS3, TTLL1, SNX33, PMVK, CRELD1, WTAP, SNX14, PRRG2, POMK, PARP16, NOSIP, DPYSL3, SMPDL3A, SLC8A2, RPL5, LTN1,
CUL7, COMMD2, MRPL1, MBTPS2, KCND3, EFHC1, ZNF583, ZFP82, RHBDD3, R3HCC1, PRRC1, MKLN1, EWSR1, ACTN2, TTLL7, PREX2, MAGI2, GRPEL2, STX4, NFKBIL1, ATP6V1G2, MTIF2, ELMOD2, ZWILCH, RPL4,
HECTD2, DMKN, CHD1, ATP5MC2, INKA2, FBXO22, METTL13, DDX20, DTX4, ADAM15, RNF6, NF2, DPP8, SPOP, PRPSAP1, NES, MTRF1, DDX59, MRPS16, LARP4, CDKN3, TRAPPC3, NEU1, ZNF594, MMGT1,
PNPLA6, CACTIN

Factor: REPIN1 (replication initiator 1)
